# multiple synostoses syndrome

Organism: Caenorhabditis elegans
Source: Alliance of Genome Resources disease annotations
Evidence codes: IEA electronic annotation

A dysostosis that is characterized by characterized by multiple joint fusions, usually commencing in the hands, conductive deafness, and characteristic facial features, including a broad, tubular-shaped nose and a thin upper vermilion.

Associated genes (1):
- let-756 (Protein let-756): implicated via orthology, IEA based on Fgf9 (Mmu)

Identifier: DOID:0050794
Parent terms: is a autosomal dominant disease; is a synostosis; is a syndrome
Child terms with annotated genes: multiple synostoses syndrome 3 (1)
